# articular cartilage development (GO:0061975)

Organism: Mus musculus
Source: miEAA, GO Annotations indirect mature

microRNAs (18):
mmu-miR-1192, mmu-miR-150-5p, mmu-miR-155-5p, mmu-miR-223-3p, mmu-miR-290a-5p, mmu-miR-292a-5p, mmu-miR-301b-3p, mmu-miR-3083-5p, mmu-miR-3110-5p, mmu-miR-325-3p, mmu-miR-484, mmu-miR-495-3p, mmu-miR-5101, mmu-miR-5119, mmu-miR-5123, mmu-miR-5125, mmu-miR-5127, mmu-miR-762
